Organism: Homo sapiens
Source: Enrichr library GeDiPNet 2023
Set type: genes associated with a disease
Resource: http://gedipnet.bicnirrh.res.in/

Genes (10):
PPP2R1B MUTYH BMPR1A MSH6 RAD54L APC FBXO11 POLE GREM1 POLD1

Set: Adenocarcinoma Of Colon
